protein exit from endoplasmic reticulum (GO:0032527)
Saccharomyces cerevisiae, YeastEnrichr library GO Biological Process 2018

Set type: genes annotated to a Gene Ontology biological process

Genes (12):
UFD1 CDC48 YOS9 TLG2 NPL4 SEC61 DER1 HRD3 PEX19 PMT2 PMT1 HRD1
